Compound: 2,4-DIHYDROXYBENZOPHENONE
Species: Homo sapiens
Database: DSigDB
Evidence: PubChem bioassay activity

Targets (22):
- MCOLN3 (mucolipin TRP cation channel 3)
- PRMT1 (protein arginine methyltransferase 1)
- NFE2L2 (NFE2 like bZIP transcription factor 2): AC50_uM 11.13 uM; Ratio Potency (uM) 23.8735 uM; Potency 30.6379 uM
- KPNB1 (karyopherin subunit beta 1): Potency 58.0479 uM
- PLK1 (polo like kinase 1): Potency 11.9173 uM
- KEAP1 (kelch like ECH associated protein 1): AC50_uM 11.13 uM
- AVPR1A (arginine vasopressin receptor 1A)
- IDE (insulin degrading enzyme)
- OXTR (oxytocin receptor)
- USP1 (ubiquitin specific peptidase 1): Potency 28.1838 uM
- TSG101 (tumor susceptibility 101): Potency 5.7988 uM
- SENP1 (SUMO specific peptidase 1)
- CRHR2 (corticotropin releasing hormone receptor 2)
- SNUPN (snurportin 1): Potency 58.0479 uM
- DRD1 (dopamine receptor D1)
- ESR1 (estrogen receptor 1): Potency 9.6885 uM; Potency 9.876 uM; Potency 19.8712 uM; Ratio Potency (uM) 21.4634 uM
- BCL2L1 (BCL2 like 1)
- MCL1 (MCL1 apoptosis regulator, BCL2 family member)
- TNNC1 (troponin C1, slow skeletal and cardiac type)
- CRHBP (corticotropin releasing hormone binding protein)
- TNNT2 (troponin T2, cardiac type)
- TNNI3 (troponin I3, cardiac type)
